Organism: Homo sapiens
Source: DisGeNET, curated associations
Class: Disease or Syndrome

Associated genes (13):
- CABP4 (calcium binding protein 4): score 0.70; CTD, GENOMICS_ENGLAND, UNIPROT; 1 papers
- CACNA1F (calcium voltage-gated channel subunit alpha1 F): score 0.30; CTD; 0 papers
- GNAT1 (G protein subunit alpha transducin 1): score 0.30; CTD; 0 papers
- GNB3 (G protein subunit beta 3): score 0.30; CTD; 0 papers
- GRM6 (glutamate metabotropic receptor 6): score 0.30; CTD; 0 papers
- TRPM1 (transient receptor potential cation channel subfamily M member 1): score 0.30; CTD; 0 papers
- PDE6B (phosphodiesterase 6B): score 0.30; CTD; 1 papers
- RHO (rhodopsin): score 0.30; CTD; 1 papers
- SAG (S-antigen visual arrestin): score 0.30; CTD; 1 papers
- SLC24A1 (solute carrier family 24 member 1): score 0.30; CTD; 0 papers
- NYX (nyctalopin): score 0.30; CTD; 0 papers
- LRIT3 (leucine rich repeat, Ig-like and transmembrane domains 3): score 0.30; CTD; 0 papers
- GPR179 (G protein-coupled receptor 179): score 0.30; CTD; 0 papers

Disease: Cone-rod synaptic disorder, congenital nonprogressive
UMLS: C4041558
